abnormal termination of RNA polymerase II transcription at highly transcribed protein-coding genes
Schizosaccharomyces pombe, PomBase single-locus phenotype annotations

A cellular process phenotype observed in the vegetative growth phase of the life cycle in which the termination of transcription by RNA polymerase II at highly transcribed protein-coding genes is abnormal.

Identifier: FYPO:0004814
Synonyms: abnormal RNA polymerase II transcription termination at highly transcribed protein-coding genes; abnormal termination of RNA polymerase II transcription at highly transcribed protein-coding genes during vegetative growth
Parent terms: is a abnormal termination of RNA polymerase II transcription

Genes whose perturbation gives this phenotype (1):
- dcr1 (dicer): dcr1delta (deletion, Chromatin immunoprecipitation experiment) PMID:25417108
